# transferrin transport

Organism: Homo sapiens
Source: Gene Ontology annotations
Aspect: biological process
Evidence codes: IBA biological aspect of ancestor; IDA direct assay; IEA electronic annotation; IGI genetic interaction; IMP mutant phenotype; ISS sequence or structural similarity; TAS traceable author statement

The directed movement of transferrin into, out of or within a cell, or between cells, by means of some agent such as a transporter or pore.

Genes annotated directly (11):
- ARHGAP1 (Rho GTPase activating protein 1): involved in, IMP PMID:16380373
- B2M (beta-2-microglobulin): involved in, IDA (part of intracellular iron ion homeostasis) PMID:18353247
- CLTC (clathrin heavy chain): involved in, IMP PMID:14985334
- DNM2 (dynamin 2): involved in, IMP PMID:14985334
- HFE (homeostatic iron regulator): involved in, IDA (part of intracellular iron ion homeostasis) PMID:18353247; IDA (has input TF) PMID:9465039
- LMTK2 (lemur tail kinase 2): involved in, IMP PMID:18029400; IMP PMID:18429820
- MCOLN1 (mucolipin TRP cation channel 1): involved in, TAS
- RAB11B (RAB11B, member RAS oncogene family): involved in, ISS; IEA
- REP15 (RAB15 effector protein): involved in, IDA PMID:16195351; IBA
- TFR2 (transferrin receptor 2): involved in, IDA (part of intracellular iron ion homeostasis) PMID:18353247; IGI with TF, UniProtKB:Q07891 PMID:18353247; IEA
- TFRC (transferrin receptor): involved in, IDA (part of intracellular iron ion homeostasis) PMID:18353247; IDA PMID:26642240; IDA (has input TF) PMID:9465039; IEA

Identifier: GO:0033572
Synonyms: melanotransferrin transport
Parent terms: is a iron ion transport; is a protein transport
